Organism: Saccharomyces cerevisiae S288C
Source: Saccharomyces Genome Database phenotype annotations (part 1 of 3)

Genes whose perturbation gives this phenotype (900):
- SDD3: null, heterozygous diploid, competitive growth PMID:22356628
- PPE1 (phosphoprotein phosphatase methylesterase 1): null, heterozygous diploid, competitive growth PMID:22356628
- GIS4: null, heterozygous diploid, competitive growth PMID:22356628
- HCA4: null, heterozygous diploid, competitive growth PMID:22356628
- DIE2: null, heterozygous diploid, competitive growth PMID:22356628
- RER2: null, heterozygous diploid, competitive growth PMID:22356628
- XRN1: null, heterozygous diploid, competitive growth PMID:22356628
- MFT1: null, heterozygous diploid, competitive growth PMID:22356628
- YAL065C: null, heterozygous diploid, competitive growth PMID:22356628
- YKR005C: null, heterozygous diploid, competitive growth PMID:22356628
- MSH5: null, heterozygous diploid, competitive growth PMID:22356628
- SNF3: null, heterozygous diploid, competitive growth PMID:22356628
- LAF1 (Laf1p): null, heterozygous diploid, competitive growth PMID:22356628
- NPC2: null, heterozygous diploid, competitive growth PMID:22356628
- ALP1 (arginine permease ALP1): null, heterozygous diploid, competitive growth PMID:22356628
- VID28: null, heterozygous diploid, competitive growth PMID:22356628
- PRM5: null, heterozygous diploid, competitive growth PMID:22356628
- CRT10: null, heterozygous diploid, competitive growth PMID:22356628
- YOL166C: null, heterozygous diploid, competitive growth PMID:22356628
- RPL35A: null, heterozygous diploid, competitive growth PMID:22356628
- TDA2: null, heterozygous diploid, competitive growth PMID:22356628
- YER187W: null, heterozygous diploid, competitive growth PMID:22356628
- CIS1: null, heterozygous diploid, competitive growth PMID:22356628
- GET3: null, heterozygous diploid, competitive growth PMID:22356628
- RPL35B: null, heterozygous diploid, competitive growth PMID:22356628
- ATH1: null, heterozygous diploid, competitive growth PMID:22356628
- LRO1: null, heterozygous diploid, competitive growth PMID:22356628
- SWD3: null, heterozygous diploid, competitive growth PMID:22356628
- SGF29: null, heterozygous diploid, competitive growth PMID:22356628
- PCM1: null, heterozygous diploid, competitive growth PMID:22356628
- RPL34B: null, heterozygous diploid, competitive growth PMID:22356628
- PUF3: null, heterozygous diploid, competitive growth PMID:22356628
- MCY1: null, heterozygous diploid, competitive growth PMID:22356628
- RSM7: null, heterozygous diploid, competitive growth PMID:22356628
- ESA1: null, heterozygous diploid, competitive growth PMID:22356628
- BIO5: null, heterozygous diploid, competitive growth PMID:22356628
- MET2: null, heterozygous diploid, competitive growth PMID:22356628
- PRY3: null, heterozygous diploid, competitive growth PMID:22356628
- MRPL37: null, heterozygous diploid, competitive growth PMID:22356628
- IGD1: null, heterozygous diploid, competitive growth PMID:22356628
- UTP9: null, heterozygous diploid, competitive growth PMID:22356628
- RPR2: null, heterozygous diploid, competitive growth PMID:22356628
- MSC3 (Msc3p): null, heterozygous diploid, competitive growth PMID:22356628
- RET2: null, heterozygous diploid, competitive growth PMID:22356628
- YDR249C: null, heterozygous diploid, competitive growth PMID:22356628
- ARO10: null, heterozygous diploid, competitive growth PMID:22356628
- UTP20: null, heterozygous diploid, competitive growth PMID:22356628
- MSN1: null, heterozygous diploid, competitive growth PMID:22356628
- DOT5 (thioredoxin peroxidase DOT5): null, heterozygous diploid, competitive growth PMID:22356628
- SPT2: null, heterozygous diploid, competitive growth PMID:22356628
- YLR311C: null, heterozygous diploid, competitive growth PMID:22356628
- IPT1: null, heterozygous diploid, competitive growth PMID:22356628
- STD1: null, heterozygous diploid, competitive growth PMID:22356628
- YDR222W: null, heterozygous diploid, competitive growth PMID:22356628
- AIM39: null, heterozygous diploid, competitive growth PMID:22356628
- RAD5: null, heterozygous diploid, competitive growth PMID:22356628
- STF1: null, heterozygous diploid, competitive growth PMID:22356628
- YIL054W: null, heterozygous diploid, competitive growth PMID:22356628
- STF2: null, heterozygous diploid, competitive growth PMID:22356628
- PAU8: null, heterozygous diploid, competitive growth PMID:22356628
- FSH1: null, heterozygous diploid, competitive growth PMID:22356628
- SSP120: null, heterozygous diploid, competitive growth PMID:22356628
- ABM1: null, heterozygous diploid, competitive growth PMID:22356628
- NCS6: null, heterozygous diploid, competitive growth PMID:22356628
- PDI1: null, heterozygous diploid, competitive growth PMID:22356628
- SSZ1: null, heterozygous diploid, competitive growth PMID:22356628
- SCP160: null, heterozygous diploid, competitive growth PMID:22356628
- DPH5: null, heterozygous diploid, competitive growth PMID:22356628
- IMA1: null, heterozygous diploid, competitive growth PMID:22356628
- KEL3: null, heterozygous diploid, competitive growth PMID:22356628
- IRA1: null, classical genetics, nitrogen starvation PMID:2164637
- SSK1: null, heterozygous diploid, competitive growth PMID:22356628
- AGA1: null, heterozygous diploid, competitive growth PMID:22356628
- LYS9: null, heterozygous diploid, competitive growth PMID:22356628
- YOL162W: null, heterozygous diploid, competitive growth PMID:22356628
- KIN82: null, heterozygous diploid, competitive growth PMID:22356628
- SRP40: null, heterozygous diploid, competitive growth PMID:22356628
- MRPL15 (mitochondrial 54S ribosomal protein mL57 MRPL15): null, heterozygous diploid, competitive growth PMID:22356628
- CMK2 (calmodulin-dependent protein kinase CMK2): null, heterozygous diploid, competitive growth PMID:22356628
- RPL23A: null, heterozygous diploid, competitive growth PMID:22356628
- AAC3: null, heterozygous diploid, competitive growth PMID:22356628
- RIM11: null, heterozygous diploid, competitive growth PMID:22356628
- ACS1: reduction of function, classical genetics, significant defects in recovery during return to growth after starvation; cells are starved in YPA ( PMID:38906101
- TOS1: null, heterozygous diploid, competitive growth PMID:22356628
- YGL138C: null, heterozygous diploid, competitive growth PMID:22356628
- CIS3: null, heterozygous diploid, competitive growth PMID:22356628
- PHO8: null, heterozygous diploid, competitive growth PMID:22356628
- UIP4: null, heterozygous diploid, competitive growth PMID:22356628
- HIS5: null, heterozygous diploid, competitive growth PMID:22356628
- GDH1: null, heterozygous diploid, competitive growth PMID:22356628
- MRPL9: null, heterozygous diploid, competitive growth PMID:22356628
- FAR8: null, heterozygous diploid, competitive growth PMID:22356628
- MST1: null, heterozygous diploid, competitive growth PMID:22356628
- SKG3: null, heterozygous diploid, competitive growth PMID:22356628
- ATG18: null, classical genetics, nitrogen starvation, reduced viability during prolonged nitrogen starvation, reflecting an essential role in macroautopha PMID:41806572
- ALG3: null, heterozygous diploid, competitive growth PMID:22356628
- SOD2 (superoxide dismutase SOD2): null, heterozygous diploid, competitive growth PMID:22356628
- REX3: null, heterozygous diploid, competitive growth PMID:22356628
- GID12: null, heterozygous diploid, competitive growth PMID:22356628
- ATG3: null, classical genetics, sulfur starvation, decreased cell viability relative to wt cells following sulfur starvation; assayed by measuring resu PMID:39138175
- RPM2: null, heterozygous diploid, competitive growth PMID:22356628
- SPF1: null, heterozygous diploid, competitive growth PMID:22356628
- EUG1: null, heterozygous diploid, competitive growth PMID:22356628
- RPL36A: null, heterozygous diploid, competitive growth PMID:22356628
- YOR343C: null, heterozygous diploid, competitive growth PMID:22356628
- ARG2: null, heterozygous diploid, competitive growth PMID:22356628
- ENT5: null, heterozygous diploid, competitive growth PMID:22356628
- VPS24: null, classical genetics, leu2 deficient background; starvation conditions induced by transferring a leucine auxotroph in LEU- PMID:22118530
- OSI1: null, heterozygous diploid, competitive growth PMID:22356628
- DPB4 (DNA polymerase epsilon noncatalytic subunit): null, heterozygous diploid, competitive growth PMID:22356628
- RBA50: null, heterozygous diploid, competitive growth PMID:22356628
- VID22: null, heterozygous diploid, competitive growth PMID:22356628
- IBA57: null, heterozygous diploid, competitive growth PMID:22356628
- MMT2: null, heterozygous diploid, competitive growth PMID:22356628
- RPB11: null, heterozygous diploid, competitive growth PMID:22356628
- YMR057C: null, heterozygous diploid, competitive growth PMID:22356628
- YRM1: null, heterozygous diploid, competitive growth PMID:22356628
- TAF5: null, heterozygous diploid, competitive growth PMID:22356628
- PEX31: null, heterozygous diploid, competitive growth PMID:22356628
- EHT1: null, heterozygous diploid, competitive growth PMID:22356628
- JIP4: null, heterozygous diploid, competitive growth PMID:22356628
- SEC3: null, heterozygous diploid, competitive growth PMID:22356628
- NNR2: null, heterozygous diploid, competitive growth PMID:22356628
- YDR355C: null, heterozygous diploid, competitive growth PMID:22356628
- THR1: null, heterozygous diploid, competitive growth PMID:22356628
- PRI2: null, heterozygous diploid, competitive growth PMID:22356628
- GAS3: null, heterozygous diploid, competitive growth PMID:22356628
- CDC10: null, heterozygous diploid, competitive growth PMID:22356628
- NDE1: null, heterozygous diploid, competitive growth PMID:22356628
- NIT1: null, heterozygous diploid, competitive growth PMID:22356628
- DIG2: null, heterozygous diploid, competitive growth PMID:22356628
- SYC1 (cleavage polyadenylation factor subunit SYC1): null, heterozygous diploid, competitive growth PMID:22356628
- IPI3: null, heterozygous diploid, competitive growth PMID:22356628
- PUS5: null, heterozygous diploid, competitive growth PMID:22356628
- YHR033W: null, heterozygous diploid, competitive growth PMID:22356628
- SEC26: null, heterozygous diploid, competitive growth PMID:22356628
- MSM1: null, heterozygous diploid, competitive growth PMID:22356628
- YPQ2: null, classical genetics, nitrogen starvation, relative survival is significantly compromised after 11 days of nitrogen starvation PMID:32776922
- HOP1: null, heterozygous diploid, competitive growth PMID:22356628
- PSY2: null, heterozygous diploid, competitive growth PMID:22356628
- SEC66: null, heterozygous diploid, competitive growth PMID:22356628
- HRP1: null, heterozygous diploid, competitive growth PMID:22356628
- GRX1: null, heterozygous diploid, competitive growth PMID:22356628
- YMR122C (uncharacterized protein): null, heterozygous diploid, competitive growth PMID:22356628
- YOL085C: null, heterozygous diploid, competitive growth PMID:22356628
- MDM32: null, heterozygous diploid, competitive growth PMID:22356628
- GPI11: null, heterozygous diploid, competitive growth PMID:22356628
- DER1: null, heterozygous diploid, competitive growth PMID:22356628
- ACL4 (Acl4p): null, heterozygous diploid, competitive growth PMID:22356628
- IST2: null, heterozygous diploid, competitive growth PMID:22356628
- RPS28A: null, heterozygous diploid, competitive growth PMID:22356628
- SBA1: null, heterozygous diploid, competitive growth PMID:22356628
- SAC6: null, heterozygous diploid, competitive growth PMID:22356628
- YPL205C: null, heterozygous diploid, competitive growth PMID:22356628
- ERV29: null, heterozygous diploid, competitive growth PMID:22356628
- ATG2 (Atg2p): null, heterozygous diploid, competitive growth PMID:22356628
- FMO1: null, heterozygous diploid, competitive growth PMID:22356628
- ECT1: null, heterozygous diploid, competitive growth PMID:22356628
- MSS51: null, heterozygous diploid, competitive growth PMID:22356628
- FOB1: null, heterozygous diploid, competitive growth PMID:22356628
- MSC2: null, heterozygous diploid, competitive growth PMID:22356628
- RAD3: null, heterozygous diploid, competitive growth PMID:22356628
- ALG1: null, heterozygous diploid, competitive growth PMID:22356628
- PEX3: null, heterozygous diploid, competitive growth PMID:22356628
- TPA1: null, heterozygous diploid, competitive growth PMID:22356628
- NUP170: null, heterozygous diploid, competitive growth PMID:22356628
- YKR041W: null, heterozygous diploid, competitive growth PMID:22356628
- LSM12: null, heterozygous diploid, competitive growth PMID:22356628
- CLB6: null, heterozygous diploid, competitive growth PMID:22356628
- THS1: null, heterozygous diploid, competitive growth PMID:22356628
- SMC3: null, heterozygous diploid, competitive growth PMID:22356628
- COX9: null, heterozygous diploid, competitive growth PMID:22356628
- RIB7: null, heterozygous diploid, competitive growth PMID:22356628
- PRY1: null, heterozygous diploid, competitive growth PMID:22356628
- PIL1 (lipid-binding protein PIL1): reduction of function, systematic mutation set, SC w/out AA supp with His 76 mg/L, Leu 380 mg/L, Ura76 mg/L,, amino acid starvation PMID:34663920
- FOX2: null, heterozygous diploid, competitive growth PMID:22356628
- PEX25: null, heterozygous diploid, competitive growth PMID:22356628
- RRN7: null, heterozygous diploid, competitive growth PMID:22356628
- YHC3 (amino acid transporter YHC3): null, heterozygous diploid, competitive growth PMID:22356628; null, classical genetics, arginine starvation, null mutant has a higher rate of cell death when starved for arginine than wt cells, using strains t PMID:42016609; null, classical genetics, arginine, histidine, leucine, lysine, methionine, and trypto, null mutant has a higher rate of cell death when starved for all amino acids (arg, his, leu, lys, me PMID:42016609
- AIM9: null, heterozygous diploid, competitive growth PMID:22356628
- BIO3: null, heterozygous diploid, competitive growth PMID:22356628
- TPS3: null, heterozygous diploid, competitive growth PMID:22356628
- MRPS18: null, heterozygous diploid, competitive growth PMID:22356628
- MIG2: null, heterozygous diploid, competitive growth PMID:22356628
- EMG1: null, heterozygous diploid, competitive growth PMID:22356628
- YGR201C: null, heterozygous diploid, competitive growth PMID:22356628
- ELF1: null, heterozygous diploid, competitive growth PMID:22356628
- RKM3: null, heterozygous diploid, competitive growth PMID:22356628
- ZNF1: null, heterozygous diploid, competitive growth PMID:22356628
- PXL1: null, heterozygous diploid, competitive growth PMID:22356628
- ATG38: null, heterozygous diploid, competitive growth PMID:22356628
- IML3: null, heterozygous diploid, competitive growth PMID:22356628
- SRB2: null, heterozygous diploid, competitive growth PMID:22356628
- SXM1: null, heterozygous diploid, competitive growth PMID:22356628
- NOP58: null, heterozygous diploid, competitive growth PMID:22356628
- VPS4 (AAA family ATPase VPS4): null, classical genetics, leu2 deficient background; starvation conditions induced by transferring a leucine auxotroph in LEU- PMID:22118530
- AVT7: null, heterozygous diploid, competitive growth PMID:22356628
- GAL2 (galactose permease GAL2): null, heterozygous diploid, competitive growth PMID:22356628
- MIP6: null, heterozygous diploid, competitive growth PMID:22356628
- TBF1: null, heterozygous diploid, competitive growth PMID:22356628
- ADH7: null, heterozygous diploid, competitive growth PMID:22356628
- UBX2: null, classical genetics, rapid cell death after starvation, possibly due to a lipid metabolic defect PMID:22454508
- YAR1: null, heterozygous diploid, competitive growth PMID:22356628
- WTM1: null, heterozygous diploid, competitive growth PMID:22356628
- MPS3: null, heterozygous diploid, competitive growth PMID:22356628
- DAT1: null, heterozygous diploid, competitive growth PMID:22356628
- ARO2: null, heterozygous diploid, competitive growth PMID:22356628
- SSF2: null, heterozygous diploid, competitive growth PMID:22356628
- YMC2: null, heterozygous diploid, competitive growth PMID:22356628
- SNF5: null, heterozygous diploid, competitive growth PMID:22356628
- ZUO1: null, heterozygous diploid, competitive growth PMID:22356628
- EMP47: null, heterozygous diploid, competitive growth PMID:22356628
- RPL9A: null, heterozygous diploid, competitive growth PMID:22356628
- FYV5 (Fyv5p): null, heterozygous diploid, competitive growth PMID:22356628
- RIB4: null, heterozygous diploid, competitive growth PMID:22356628
- SMA1: null, heterozygous diploid, competitive growth PMID:22356628
- ATP11: null, heterozygous diploid, competitive growth PMID:22356628
- TOM70: null, heterozygous diploid, competitive growth PMID:22356628
- YKL102C: null, heterozygous diploid, competitive growth PMID:22356628
- DAP2: null, heterozygous diploid, competitive growth PMID:22356628
- SEI1: null, heterozygous diploid, competitive growth PMID:22356628
- MTO1: null, heterozygous diploid, competitive growth PMID:22356628
- HHF2: null, heterozygous diploid, competitive growth PMID:22356628
- SNU114: null, heterozygous diploid, competitive growth PMID:22356628
- KRS1: null, heterozygous diploid, competitive growth PMID:22356628
- SLZ1: null, heterozygous diploid, competitive growth PMID:22356628
- UBX5: null, heterozygous diploid, competitive growth PMID:22356628
- CUE1: null, heterozygous diploid, competitive growth PMID:22356628
- RPL1A: null, heterozygous diploid, competitive growth PMID:22356628
- RDR1: null, heterozygous diploid, competitive growth PMID:22356628
- YIL059C (uncharacterized protein): null, heterozygous diploid, competitive growth PMID:22356628
- YNG1: null, heterozygous diploid, competitive growth PMID:22356628
- CBS2: null, heterozygous diploid, competitive growth PMID:22356628
- LAA2: null, heterozygous diploid, competitive growth PMID:22356628
- NTC20: null, heterozygous diploid, competitive growth PMID:22356628
- PEX14: null, heterozygous diploid, competitive growth PMID:22356628
- SIT4: reduction of function, systematic mutation set, SC w/out AA supp with His 76 mg/L, Leu 380 mg/L, Ura76 mg/L,, amino acid starvation PMID:34663920
- ASI3 (putative ubiquitin-protein ligase ASI3): null, heterozygous diploid, competitive growth PMID:22356628
- VPH1: null, heterozygous diploid, competitive growth PMID:22356628
- UFE1: null, heterozygous diploid, competitive growth PMID:22356628
- YIR016W: null, heterozygous diploid, competitive growth PMID:22356628
- LIP1: null, heterozygous diploid, competitive growth PMID:22356628
- YOR385W (uncharacterized protein): null, heterozygous diploid, competitive growth PMID:22356628
- REG1: null, classical genetics PMID:8649403; null, heterozygous diploid, competitive growth PMID:22356628
- DDI2: null, heterozygous diploid, competitive growth PMID:22356628
- NAT5: null, heterozygous diploid, competitive growth PMID:22356628
- FYV12: null, heterozygous diploid, competitive growth PMID:22356628
- MTR4: null, heterozygous diploid, competitive growth PMID:22356628
- ZRG17: null, heterozygous diploid, competitive growth PMID:22356628
- THI74: null, heterozygous diploid, competitive growth PMID:22356628
- YLR122C: null, heterozygous diploid, competitive growth PMID:22356628
- PRR2: null, heterozygous diploid, competitive growth PMID:22356628
- RCI50: null, heterozygous diploid, competitive growth PMID:22356628
- PET191: null, heterozygous diploid, competitive growth PMID:22356628
- FET5: null, heterozygous diploid, competitive growth PMID:22356628
- SLX4 (Slx4p): null, heterozygous diploid, competitive growth PMID:22356628
- ATM1: null, heterozygous diploid, competitive growth PMID:22356628
- NIF3: null, heterozygous diploid, competitive growth PMID:22356628
- RAD30: null, heterozygous diploid, competitive growth PMID:22356628
- CIR1: null, heterozygous diploid, competitive growth PMID:22356628
- FMP30: null, heterozygous diploid, competitive growth PMID:22356628
- PYP1: null, heterozygous diploid, competitive growth PMID:22356628
- MBB1: null, heterozygous diploid, competitive growth PMID:22356628
- EXO1: null, heterozygous diploid, competitive growth PMID:22356628
- BNA6: null, heterozygous diploid, competitive growth PMID:22356628
- RPL26A: null, heterozygous diploid, competitive growth PMID:22356628
- YHM2: null, heterozygous diploid, competitive growth PMID:22356628
- COX10: null, heterozygous diploid, competitive growth PMID:22356628
- SWD1: null, heterozygous diploid, competitive growth PMID:22356628
- PET54: null, heterozygous diploid, competitive growth PMID:22356628
- SCS2: null, heterozygous diploid, competitive growth PMID:22356628
- RCL1 (rRNA-processing endoribonuclease): null, heterozygous diploid, competitive growth PMID:22356628
- SHE2 (She2p): null, heterozygous diploid, competitive growth PMID:22356628
- BNA2: null, heterozygous diploid, competitive growth PMID:22356628
- EMA35: null, heterozygous diploid, competitive growth PMID:22356628
- RTT10: null, heterozygous diploid, competitive growth PMID:22356628
- TBS1: null, heterozygous diploid, competitive growth PMID:22356628
- CSR1: null, heterozygous diploid, competitive growth PMID:22356628
- FUR4: null, heterozygous diploid, competitive growth PMID:22356628
- NPL6 (Npl6p): null, heterozygous diploid, competitive growth PMID:22356628
- PPH21: null, heterozygous diploid, competitive growth PMID:22356628
- PEX21: null, heterozygous diploid, competitive growth PMID:22356628
- FUN26: null, heterozygous diploid, competitive growth PMID:22356628
- RPS6A: null, heterozygous diploid, competitive growth PMID:22356628
- MGM1 (dynamin-related GTPase MGM1): null, heterozygous diploid, competitive growth PMID:22356628
- SGO1: null, heterozygous diploid, competitive growth PMID:22356628
- YLR415C: null, heterozygous diploid, competitive growth PMID:22356628
- ADE13: null, heterozygous diploid, competitive growth PMID:22356628
- YPT1: conditional, classical genetics, nitrogen starvation | permissive temperature (30°C), lose viability relative to wt; 70% viable at 24 hrs, 10-15% viable after 48 hrs PMID:3302675
- YHL041W: null, heterozygous diploid, competitive growth PMID:22356628
- SRP101: null, heterozygous diploid, competitive growth PMID:22356628
- SPO22 (Spo22p): null, heterozygous diploid, competitive growth PMID:22356628
- STM1: null, classical genetics, nitrogen starvation, null mutants display decreased viability after 1-6 days of nitrogen starvation followed by nutrient  PMID:16580682
- PAM18: null, heterozygous diploid, competitive growth PMID:22356628
- PBI1: null, heterozygous diploid, competitive growth PMID:22356628
- SET3 (histone-binding protein SET3): null, heterozygous diploid, competitive growth PMID:22356628
- CRS1: null, heterozygous diploid, competitive growth PMID:22356628
- SIP5: null, heterozygous diploid, competitive growth PMID:22356628
- SNT309: null, heterozygous diploid, competitive growth PMID:22356628
- MCM21 (Mcm21p): null, heterozygous diploid, competitive growth PMID:22356628
- GCV2: null, heterozygous diploid, competitive growth PMID:22356628
- MBF1 (multiprotein-bridging factor 1): null, heterozygous diploid, competitive growth PMID:22356628
- YJR056C: null, heterozygous diploid, competitive growth PMID:22356628
- RIM20 (Rim20p): null, heterozygous diploid, competitive growth PMID:22356628
- TSR1: null, heterozygous diploid, competitive growth PMID:22356628
- YKE4: null, heterozygous diploid, competitive growth PMID:22356628

Phenotype: starvation resistance: decreased
The level of resistance to starvation conditions.
Child terms with annotated genes: starvation resistance: decreased (glucose) (1)
